Organism: Candida albicans SC5314
Source: Gene Ontology annotations
Aspect: biological process
Evidence codes: IBA biological aspect of ancestor

Genes annotated directly (1):
- MTG1 (putative GTPase): involved in, IBA

GO term: mitochondrial large ribosomal subunit assembly
The aggregation, arrangement and bonding together of a set of components to form a mitochondrial large ribosomal subunit.
Identifier: GO:1902775
Synonyms: mitochondrial large ribosomal subunit formation
Parent terms: is a ribosomal large subunit assembly; part of mitochondrial ribosome assembly
